Disease: fibrodysplasia ossificans progressiva
Species: Drosophila melanogaster
Database: Alliance of Genome Resources disease annotations
Description: A connective tissue disease that is characterized by progressive ossification of skeletal muscle, fascia, tendons, and ligaments and has material basis in heterozygous mutation in the ACVR1 gene.
Identifier: DOID:13374
Synonyms: ACVR1-RELATED CONDITION; FOP; myositis ossificans progressiva; progressive myositis ossificans; progressive ossifying myositis; stone man syndrome
Parent terms: is a autosomal dominant disease; is a connective tissue disease
Evidence codes: IEA electronic annotation

Associated genes (3):
- gbb (glass bottom boat): implicated, CEA (P{UAS-gbb.K}unspecified|P{UAS-sax.K262H.FLAG}unspecified) PMID:29128351
- sax (saxophone): implicated, CEA (sax<6>) PMID:19620392; CEA (P{UAS-gbb.K}unspecified|P{UAS-sax.K262H.FLAG}unspecified) PMID:29128351; CEA (sax<1>) PMID:19620392; 1 more | implicated via orthology, IEA based on ACVR1 (Hsa), Acvr1 (Mmu)
- dpp (decapentaplegic): implicated via orthology, IEA based on Bmp4 (Mmu)
